# SMAD4 (SMAD family member 4)

Organism: Homo sapiens
Source: ChEA3 tissue library, prostate
Content: genes co-expressed with the factor in samples of this tissue

Co-expressed genes (300):
NHLRC2, LPP, DDX17, MTMR10, PHC3, DPY19L3, NFIB, N4BP2L2, ZBTB20, MYO9A, VPS13C, HOOK3, EFCAB13, RORA, INO80D, BLTP1, GCC2, BRAF, MPDZ, INTS6, UBN2, UTY, PPM1A, GRK3, PIAS2,
SMG1, CD302, TET2, ZNF292, GK5, USP34, PCMTD1, MKLN1, ARID1B, FBXL20, RFX3, MON2, TAB3, ABI2, MBD5, DMXL1, FBXL4, VPS36, ABCA5, RP11-393I2.2, PDLIM5, ARHGAP12, ZDHHC21, CREBRF, TRIM13,
CENPC, BRWD1, ZBTB44, TXLNGY, AC092881.1, CHD9, SMAD2, SECISBP2, ATF7IP, ZKSCAN1, KANSL1L, ZNF493, SMARCA2, AFF1, FARP1, TMEM106B, TAS2R30, TIGD1, MDM4, PLEKHA5, RAB3IP, ELK4, AP000769.1, SHPRH, MRTFB,
ZNF507, ZNF704, RP11-226E21.4, SH3BGRL2, PHACTR2, LRRN3, RBM47, PARP11, ZNF226, AFDN, ZNF280D, FAM135A, N4BP2, GPM6B, RALGAPA1, PM20D2, ZNF761, OMG, ATP8A1, TTC3, NKTR, POU5F2, STON1, UTRN, GPATCH2L,
ZNF587B, RGPD5, HLA-DQA1, ZNF587, PARP8, POLI, RAB27B, ZNF264, WSB1, ALG13, ATM, LNPEP, SENP6, LRCH1, STXBP6, ZNF224, ZNF407, ATP8B1, CFLAR, ZNF233, ZNF577, IL1R1, NOTCH2NLA, USF3, RUFY3,
GPR22, TNRC6B, LIFR, PBOV1, MINDY2, LRRTM2, SORBS2, TMEM220, REL, REV3L, ARL17B, COBLL1, COG5, DENND4C, ZFP14, FAM9C, KIAA0825, LRP2BP, ZNF585A, DMTF1, RP11-274B21.1, BAZ2B, MTND4P32, ZNF528, GOLGB1,
MPV17L, LATS1, ITGA1, LRRC37A3, AKAP11, MED28, PIKFYVE, OGT, SMG1P3, PPP1R9A, WDFY3, KANSL1, FAM13C, GOLGA4, ZNF841, HELZ, RP11-437B10.1, ZNF417, CLASP2, BBIP1, AAK1, TXNDC16, ATG2B, CNTNAP2, ZNF451,
TVP23C, GNE, ZNF652, RGPD6, XRN1, TPM3P9, SOS1, ZNF708, SMG1P1, ASH1L, ELF2, DOP1A, FNTA, EFHC1, FBXO25, PSMD10P1, LHFPL5, CPLANE1, ZNF529, ZNF814, NOPCHAP1, MEF2A, B4GALNT2, DDHD1, GPR18,
MSI2, ARIH1, NHLRC3, PBX1, ZNF649, PPP1R12B, ZDHHC17, ZNF350, GARRE1, COG3, LRP6, ZNF506, SMAD9, LONRF2, PAPPA, MAP3K2, PCCA, AKT3, SLF2, AC074141.3, RIC3, ZNF431, GNAQ, ZNF562, IL6ST,
ARHGEF7, ZNF594, GOLGA2P5, EPC1, TMEM178B, TCF4, BMPR1A, ZNF432, FGD4, HIPK3, ZKSCAN8, ZNF559-ZNF177, ATXN1, RC3H1, KRABD5, CHD2, DACH1, ZNF626, PDE5A, ZNF33A, NBEA, TBCK, UHRF2, CC2D2A, CPED1,
PJA2, ITPR2, NPIPB4, APOL6, ZNF160, ZFX, ZNF606, NPHP3, ERVW-1, PNISR, ABCA6, AC069063.2, PUS7L, LRCH3, SYNPO2, AKAP19, RBL2, HSPD1P11, FAM241A, PTGR3, EXOSC6, AGO3, MACF1, ZNF91, BIRC6,
ADAM32, ZNF333, PARD3B, PIGFP2, DIP2C-AS1, SNX13, ZNF532, SLC15A2, RP11-474L11.5, ZNF662, ZNF26, PGR, CCDC186, ATXN7, ATXN3, SYTL4, ANKRD36, MFSD1P1, GSAP, ANTXR2, RAB27A, CCSER1, MED13L, C9orf72, NFAT5
